# cdx1

Organism: Homo sapiens
Source: Harmonizome dataset GeneRIF Biological Term Annotations
Set type: biological term
Association: gene-biological term associations from literature-supported statements describing functions of genes
Measurement: association by literature curation

caudal type homeobox 1. This gene is a member of the caudal-related homeobox transcription factor gene family. The encoded DNA-binding protein regulates intestine-specific gene expression and enterocyte differentiation. It has been shown to induce expression of the intestinal alkaline phosphatase gene, and inhibit beta-catenin/T-cell factor transcriptional activity. [provided by RefSeq, Jul 2008] (NCBI Entrez Gene Database, 1044)

Genes (24):
- ALPI (alkaline phosphatase, intestinal)
- CDH1 (cadherin 1)
- CDX1 (caudal type homeobox 1)
- CDX2 (caudal type homeobox 2)
- CDX4 (caudal type homeobox 4)
- CLDN1 (claudin 1)
- CTNNB1 (catenin beta 1)
- DSC2 (desmocollin 2)
- GPA33 (glycoprotein A33)
- HDC (histidine decarboxylase)
- KLF5 (KLF transcription factor 5)
- KRT20 (keratin 20)
- MS4A12 (membrane spanning 4-domains A12)
- MUC2 (mucin 2, oligomeric mucus/gel-forming)
- MUC4 (mucin 4, cell surface associated)
- MYC (MYC proto-oncogene, bHLH transcription factor)
- NFKB1 (nuclear factor kappa B subunit 1)
- NR0B2 (nuclear receptor subfamily 0 group B member 2)
- PPARG (peroxisome proliferator activated receptor gamma)
- PTGS2 (prostaglandin-endoperoxide synthase 2)
- SALL4 (spalt like transcription factor 4)
- SLC10A2 (solute carrier family 10 member 2)
- SOX2 (SRY-box transcription factor 2)
- TCF7L2 (transcription factor 7 like 2)
